# Smooth Muscle Tumor

Organism: Homo sapiens
Source: Harmonizome dataset DisGeNET Gene-Disease Associations
Set type: disease
Association: gene-disease associations curated from genetic association studies
Measurement: genetic association by data aggregation from genome-wide association and other genetic association studies

Genes (36):
- ACTB (actin beta)
- ALK (ALK receptor tyrosine kinase)
- APEX1 (apurinic/apyrimidinic endodeoxyribonuclease 1)
- BCL2 (BCL2 apoptosis regulator)
- CALD1 (caldesmon 1)
- CARMIL2 (capping protein regulator and myosin 1 linker 2)
- CD274 (CD274 molecule)
- CD44 (CD44 molecule (IN blood group))
- CD6 (CD6 molecule)
- CDKN2A (cyclin dependent kinase inhibitor 2A)
- DES (desmin)
- EGFR (epidermal growth factor receptor)
- ESR1 (estrogen receptor 1)
- FH (fumarate hydratase)
- GATA2 (GATA binding protein 2)
- HMGA2 (high mobility group AT-hook 2)
- IFITM1 (interferon induced transmembrane protein 1)
- IGF1 (insulin like growth factor 1)
- IGF2 (insulin like growth factor 2)
- KIT (KIT proto-oncogene, receptor tyrosine kinase)
- LGALS3 (galectin 3)
- LIG4 (DNA ligase 4)
- MED12 (mediator complex subunit 12)
- MEN1 (menin 1)
- MIB1 (MIB E3 ubiquitin protein ligase 1)
- MKI67 (marker of proliferation Ki-67)
- NDRG1 (N-myc downstream regulated 1)
- PCNA (proliferating cell nuclear antigen)
- PGR (progesterone receptor)
- RBP1 (retinol binding protein 1)
- SLC2A1 (solute carrier family 2 member 1)
- SMTN (smoothelin)
- SMUG1 (single-strand-selective monofunctional uracil-DNA glycosylase 1)
- TP53 (tumor protein p53)
- TUBB3 (tubulin beta 3 class III)
- WT1 (WT1 transcription factor)

Link: https://www.disgenet.org/browser/0/1/0/C0206658
